Organism: Rattus norvegicus
Source: Alliance of Genome Resources disease annotations
Evidence codes: IEA electronic annotation

Associated genes (10):
- Cd40lg (CD40 ligand): marker via orthology, IEA based on CD40LG (Hsa)
- Fcar (Fc alpha receptor): implicated via orthology, IEA based on FCAR (Hsa)
- Il10 (interleukin 10): implicated via orthology, IEA based on IL10 (Hsa)
- Igf1 (insulin-like growth factor 1): marker via orthology, IEA based on IGF1 (Hsa)
- Ctla4 (cytotoxic T-lymphocyte-associated protein 4): implicated via orthology, IEA based on CTLA4 (Hsa)
- Ccr3 (C-C motif chemokine receptor 3): marker via orthology, IEA based on CCR3 (Hsa)
- Vtn (vitronectin): implicated via orthology, IEA based on VTN (Hsa)
- Cd36 (CD36 molecule): marker via orthology, IEA based on CD36 (Hsa)
- Ccr5 (C-C motif chemokine receptor 5): implicated via orthology, IEA based on CCR5 (Hsa)
- Thbd (thrombomodulin): marker via orthology, IEA based on THBD (Hsa)

Disease: granulomatosis with polyangiitis
An autoimmune disease that is characterized by necrotizing granulomatous inflammation of the upper and lower respiratory tract, glomerulonephritis, vasculitis, and the presence of antineutrophil cytoplasmatic autoantibodies (ANCAs) in patient sera, and is located in lung, located in kidney, located in skin resulting from an autoimmune attack by antineutrophil cytoplasmic antibodies against small and medium-size blood vessels.
Identifier: DOID:12132
Synonyms: necrotizing respiratory granulomatosis; Wegener's granulomatosis; Wegener's syndrome; Wegener granulomatosis; Wegener granulomatosis, formerly; WG
Parent terms: is a autoimmune disease of blood; is a interstitial lung disease; is a skin disease; is a kidney disease; is a Anti-Neutrophil Cytoplasmic Antibody-Associated Vasculitis
